Organism: Homo sapiens
Source: DSigDB
Evidence: PubChem bioassay activity

Targets (1):
- SMARCA2 (SWI/SNF related BAF chromatin remodeling complex subunit ATPase 2)

Compound: Sodium valproate
